Gene list: SYT12
Species: Homo sapiens
Database: Enrichr library BioPlex 2017
Set type: proteins that physically interact with the named protein or belong to its complex
Resource: http://bioplex.hms.harvard.edu/

Genes (14):
ATP2A3 B4GALT5 CCDC77 ENTPD7 GMCL1 HTT LEMD3 MADD MFAP3 NXPE3 OCLN PDK2 PDK3 ZNF445
